# Dystonia - isolated/combined

Organism: Homo sapiens
Source: PanelApp Australia gene panels (green: diagnostic grade; amber: borderline; red: low evidence)

This panel contains genes that cause hereditary isolated or combined dystonia. Isolated dystonia is classified as dystonia as the only motor feature with the exception of possible tremor, and combined dystonia is classified as dystonia with another movement disorder.

Genes on the panel (39):
- ADCY5 (adenylate cyclase 5): green, (both monoallelic and biallelic; Dyskinesia, familial, with facial myokymia, MIM# 606703; MONDO:0011707) PMID:22782511 PMID:24700542
- ANO3 (anoctamin 3): green, (monoallelic; Dystonia 24, 615034; familial form of cranio-cervical dystonia) PMID:33388357
- AOPEP (aminopeptidase O (putative)): green, (biallelic; Dystonia 31, MIM#	619565) PMID:34596301
- ARFGEF3 (ARFGEF family member 3): amber, (monoallelic; Dystonia, MONDO:0044807, ARFGEF3-related)
- ATP1A3 (ATPase Na+/K+ transporting subunit alpha 3): green, (monoallelic; ATP1A3-associated neurological disorder, MONDO:0700002) PMID:15260953 PMID:17282997
- ATP5F1B (ATP synthase F1 subunit beta): amber, (monoallelic; Dystonia 38, susceptibility to, MIM# 621502) PMID:36860166 PMID:40276935
- CACNA1B (calcium voltage-gated channel subunit alpha1 B): red, (monoallelic; Myoclonus-dystonia syndrome MONDO:0000903) PMID:25296916 PMID:26157024
- CIZ1 (CDKN1A interacting zinc finger protein 1): amber, (monoallelic; Dystonia 23, 614860) PMID:27163549 PMID:29154038
- COL6A3 (collagen type VI alpha 3 chain): amber, (biallelic; Dystonia 27, MIM#616411) PMID:26004199 PMID:32037012
- DRD2 (dopamine receptor D2): amber, (monoallelic; Combined dystonia, MONDO:0020065, DRD2-related; dystonia) PMID:33200438
- ECHS1 (enoyl-CoA hydratase, short chain 1): green, (biallelic; Mitochondrial short-chain enoyl-CoA hydratase 1 deficiency 616277; Dystonia) PMID:32858208
- EIF2AK2 (eukaryotic translation initiation factor 2 alpha kinase 2): green, (both monoallelic and biallelic; Dystonia 33, MIM# 619687)
- GABRB3 (gamma-aminobutyric acid type A receptor subunit beta3): green, (monoallelic; Developmental and epileptic encephalopathy 43 MIM#617113) PMID:37647766
- GCH1 (GTP cyclohydrolase 1): green, (both monoallelic and biallelic (but biallelic mutations cause a more severe disease form); Dystonia, DOPA-responsive, with or without hyperphenylalaninemia, MIM# 128230) PMID:7874165 PMID:11113234
- GNAL (G protein subunit alpha L): green, (monoallelic; Dystonia 25, MIM# 615073; MONDO:0014033) PMID:23222958 PMID:33175450
- HPCA (hippocalcin): green, (biallelic; Dystonia 2, torsion, autosomal recessive, 224500; MONDO:0009141) PMID:25799108 PMID:30991467
- KCNMA1 (potassium calcium-activated channel subfamily M alpha 1): green, (monoallelic; Paroxysmal nonkinesigenic dyskinesia, 3, with or without generalized epilepsy MIM#609446) PMID:26195193 PMID:15937479
- KCNN2 (potassium calcium-activated channel subfamily N member 2): green, (monoallelic; Dystonia 34, myoclonic, MIM#619724; Neurodevelopmental disorder with or without variable movement or behavioural abnormalities, MIM#619725) PMID:32212350 PMID:33242881
- KCTD17 (potassium channel tetramerization domain containing 17): green, (monoallelic; Dystonia 26, myoclonic MIM#616398) PMID:25983243 PMID:30642807
- KMT2B (lysine methyltransferase 2B): green, (monoallelic; early-onset dystonia; Dystonia 28, childhood-onset 617284) PMID:27839873 PMID:27992417
- MECR (mitochondrial trans-2-enoyl-CoA reductase): green, (biallelic; Dystonia, childhood-onset, with optic atrophy and basal ganglia abnormalities, MIM# 617282; MONDO:0015003) PMID:27817865 PMID:33401012
- NIT1 (nitrilase 1): green, (biallelic; Brain small vessel disease 4, MIM# 621313) PMID:38430071
- PARK7 (Parkinsonism associated deglycase): green, (biallelic; Parkinson disease 7, autosomal recessive early-onset	MIM#606324) PMID:29644727
- PDE10A (phosphodiesterase 10A): green, (biallelic; Early onset chorea without epilepsy; infantile onset limb and orofacial dyskinesia (OMIM 616921))
- PNKD (PNKD metallo-beta-lactamase domain containing): green, (monoallelic; Paroxysmal nonkinesigenic dyskinesia 1, MIM# 118800; MONDO:0007326) PMID:15262732 PMID:15496428
- PODXL (podocalyxin like): red, (biallelic; juvenile-onset Parkinson disease) PMID:26864383
- PRKRA (protein activator of interferon induced protein kinase EIF2AK2): green, (biallelic; Dystonia 16, MIM# 612067; MONDO:0012789) PMID:18243799 PMID:25142429
- PRRT2 (proline rich transmembrane protein 2): green, (monoallelic; Episodic kinesigenic dyskinesia 1, MIM# 128200; MONDO:0007494) PMID:22101681 PMID:22120146
- RELN (reelin): red, (monoallelic; Myoclonus-dystonia syndrome MONDO:0000903) PMID:32334381 PMID:25648840
- SGCE (sarcoglycan epsilon): green, (monoallelic; Dystonia-11, myoclonic, MIM# 159900; MONDO:0008044) PMID:11528394 PMID:12821748
- SHQ1 (SHQ1, H/ACA ribonucleoprotein assembly factor): green, (biallelic; Dystonia 35, childhood-onset , MIM# 619921) PMID:34542157 PMID:37475611
- SLC2A1 (solute carrier family 2 member 1): green, (monoallelic; Dystonia 9, MIM# 601042; MONDO:0010983)
- SPR (sepiapterin reductase): green, (both monoallelic and biallelic; Dystonia, dopa-responsive, due to sepiapterin reductase deficiency, MIM# 612716; MONDO:0012994) PMID:11443547 PMID:18502672
- TH (tyrosine hydroxylase): green, (biallelic; Segawa syndrome, recessive, MIM# 605407; MONDO:0011551)
- THAP1 (THAP domain containing 1): green, (both monoallelic and biallelic (but biallelic mutations cause a more severe disease form); Dystonia 6, torsion, 602629; Dystonia) PMID:21793105 PMID:22377579
- TOR1A (torsin family 1 member A): green, (monoallelic; Autosomal dominant or sporadic dystonia (DYT1); Early-Onset Primary Dystonia) PMID:9288096 PMID:19955557
- TUBB4A (tubulin beta 4A class IVa): green, (monoallelic; hereditary whispering dysphonia; Dystonia 4, torsion, autosomal dominant, 128101) PMID:23424103 PMID:23595291
- VPS11 (VPS11 core subunit of CORVET and HOPS complexes): red, (biallelic; Dystonia 32, MIM# 619637; Dystonia, adult-onset) PMID:33452836
- VPS16 (VPS16 core subunit of CORVET and HOPS complexes): green, (monoallelic; Dystonia 30, MIM#619291) PMID:33482438 PMID:33497487

Parent terms: is a Neurology and neurodevelopmental disorders
